Gene list: ficolin-1-rich granule
Species: Homo sapiens
Database: Harmonizome dataset GO Cellular Component Annotations 2025
Link: http://amigo.geneontology.org/amigo/term/GO:0101002
Set type: cellular component
Association: gene-cellular component associations from curated gene annotations
Measurement: association by literature curation

Genes (185):
KPNB1, FPR2, HBB, SERPINA1, ALAD, FGL2, APAF1, ADGRE3, JUP, NCKAP1L, PSMD2, ALOX5, CANT1, PSMD7, PSMD14, PSMB7, GMFG, PSMC3, PTPRN2, APEH, PSMC2, KRT1, LILRA3, CD58, CDA,
PFKL, SLC2A3, ALDOC, CAPN1, HSP90AB1, MNDA, NFASC, RCAN1, CDK13, CSTB, ATP6V0A1, LGALS3, COPB1, CD55, AP2A2, ARL8A, PSMA2, PGM2, CD300A, SERPINB10, DERA, SLC11A1, GSDMD, XRCC6, ILF2,
ACLY, DSG1, HMGB1, LAMTOR1, PLPPR3, IMPDH2, PKP1, PLEKHO2, PRDX4, CTSS, COMMD9, CAND1, DYNLT1, FCAR, GNPDA1, HOOK3, GAA, YPEL5, SIRPA, VCP, EEF1A1, ASAH1, MVP, ATAD3B, VCL,
DDX3X, LTA4H, PPY, ANKRD44, DSPP, NBEAL2, GLYAT, RNASE1, ADAM8, CCT8, HSPA1B, PSMD3, C1orf35, ACTR2, PGM1, ARPC5, GYG1, RHOA, SIGLEC14, QPCT, ACTR1B, LRG1, DIAPH1, SRP14, HUWE1,
CALML5, FTH1, CLEC4D, PRCP, ATP6AP2, GNS, STBD1, KCMF1, CSNK2B, PSMA5, CTSB, S100A9, PSMD6, PSMD13, PIKFYVE, TRPM2, TIMP2, TMEM179B, EEF2, TBC1D10C, NME2, FCN1, ITGAX, DYNLL1, IDH1,
ACTR10, HSPA1A, PSMD11, AGL, LOC112694756, GSN, ENPP4, GSTP1, PSMD12, CD93, PAFAH1B2, HSPA8, LAMP2, DYNC1LI1, GLB1, PPIE, IMPDH1, CR1, HSP90AA1, PYGL, CTSZ, CAB39, TNFAIP6, LILRB2, CTSD,
UBR4, BIN2, ATG7, VPS35L, TCIRG1, MGAM, PSMB1, ATP6V0C, ITGB2, PKM, CLEC4C, FPR1, SERPINB12, OSTF1, AMPD3, LAMP1, PPIA, DOK3, CRISPLD2, PDAP1, SIGLEC5, FCER1G, SERPINB6, CTSH, HSPA6,
CST3, A1BG, PGAM4, MMP9, DBNL, GUSB, COMMD3, COTL1, MAPK14, MAPK1
